Gene set: superficial stratum of p1B
Species: Mus musculus (genes given as human orthologs)
Database: Harmonizome dataset Allen Brain Atlas Adult Mouse Brain Tissue Gene Expression Profiles
Set type: tissue
Association: gene-tissue associations by differential expression of gene across tissues
Measurement: gene expression by in situ hybridization

High expression (283):
PARD6A, AWAT2, CFTR, LIX1, TP53I13, PRMT7, SLC27A3, SPAG1, PABPC4L, GUCY2C, NTSR1, C19orf38, FBLN1, GP6, LBH, DNAH8, LPO, APOE, CHRNA5, KCND3, F13B, SLC6A3, CHRNB3, ALDH1A1, TMEM132C,
IAPP, DNAJC13, VWCE, CST3, UGT1A1, NOTCH3, ARSK, ABO, MFNG, LOC100129520, EN1, BEND5, MRGPRF, ZFYVE19, SPEM1, TMEM267, IGF2, UBE3D, PAX5, SPATS2L, CD200R1, NUP42, TMOD2, MGP, AHNAK,
ICAM2, DNAAF11, PIGN, NTN1, PARM1, FGL2, ANKRD34B, PUF60, CLIC6, BRI3BP, DENND1B, PNPLA2, SYDE1, ICAM4, OARD1, CFH, ASPN, LMTK3, LDOC1, ISL2, MYOC, CPXM2, NDUFA5, KLHL1, MUSTN1,
SBF1, HINT3, SPATA19, FBN1, NTMT1, DPPA4, TNFRSF17, CSHL1, TMC5, CCL19, CHRNA1, DDC, DTNB, RASIP1, HEXB, FOXA1, DEPDC1, KRT25, CCNA1, KCNS3, OLFML3, SLC13A3, TSLIG3C, BPGM, IL21,
MRPL21, TRIM68, SSC4D, LUM, STYXL1, FAM199X, HOXC10, TAP2, ARL14, UGT2A3, GIMAP6, VWF, CAMSAP1, SPTY2D1, SPARC, MOAP1, TACR3, SFTPD, LMO2, PLD2, CD81, VTN, FCGRT, PABPC4, RAD51,
CXCL12, HMGCS2, EFCAB5, HLA-DQA1, AP2M1, IFFO2, VILL, FBXL4, PLA1A, LRRC3B, CNBD2, PLEKHF1, PGLYRP1, DDO, CCDC70, SLAIN2, ATP1A2, GGT1, BICRA, SLC7A6OS, LCK, PAF1, CWC15, P2RY10, LYZL4,
CACNA2D2, GATAD2A, EGFR, EVA1A, GFRA1, RBM48, MATN1, LAS1L, SLC10A4, MYL9, VASH2, ST13, PDE6D, CD74, NEK5, KDF1, CCND3, CLDN19, CHRNA4, PLA2G10, RETSAT, LAIR1, XRCC4, AGK, ALDH5A1,
ZNF420, GNB1L, MAGEH1, RHEBL1, BNIP2, VWA1, POFUT3, SIRT3, FANCB, G3BP1, MACROH2A2, TMEM242, NOP14, EXO5, PUM3, ZFP42, RNF122, GYS1, SLC25A24, MYLK, SLC22A12, DPPA5, ALDH1L2, HSF5, KRT79,
BUD23, MAP2K4, EIF3L, FAM184A, IL13RA1, MYF5, UNC13C, UGDH, CABYR, ACKR5, ESCO2, CHRM5, SBNO2, ALDH1L1, BLM, TKTL2, ITIH2, PDZK1IP1, CMBL, AK1, BAIAP2L1, SLC18A2, ABCA1, LOC81691, AREG,
NDUFB4, VMO1, SLC7A2, CYP39A1, SET, TMEM17, AMACR, EFEMP1, FBLN5, ECH1, DHRS7C, CAVIN3, NUDT1, TESPA1, ELOVL3, XIAP, AGPAT4, PAFAH2, BRF2, CAVIN2, LAP3, CEP41, GOLT1B, ESRP1, ZNF707,
DCPH1, SDC2, UNG, COL1A2, SLC10A1, PBX3, GBP6, ICOS, TGM1, NKAIN4, DCDC2, ALDH1A2, RNASE4, KIF16B, C1QC, TMPRSS3, MNAT1, ALOX5AP, CYP1A2, GFAP, F2, TRPC6, IL38, ART4, LPAR6,
COL1A1, LETM2, DPH2, TGS1, EAF2, AP2S1, LSM2, GRN

Low expression (395):
FOXA3 PCDHA13 CLOCK CDK6 ZFP90 CBFB RNF19B GCFC2 STPG3 MSL2 GPRC5A OTOF EOMES OMD SLC51B CBL C7orf25 GOLGA7B CCDC57 COX18 RNF111 FOXN4 ATF1 RBFOX1 PHETA2
SNX29 CYB5R4 TMEM215 DYNC2I1 HIVEP3 ZNF729 DIPK1C TEX28 QTRT1 PRKD1 PRKCQ DPY19L1 CXorf65 INS MARS2 C4orf17 TAS2R10 SLURP1 ERICH3 GABPA SHC4 GPSM3 C10orf90 TUBGCP6 MSH6
DTWD1 RALGPS1 MYO9B LOC730159 TMEM52 PRIM1 CACNA2D4 RFTN2 STX11 NDC80 CIB1 ZNF274 AWAT1 TNFSF8 STYXL2 FSTL4 TFPI2 DUSP4 KLHL32 CCDC169-SOHLH2 EEF2KMT ING2 TM2D2 GSTM2 EMC10
ARHGAP5 CIAO2A LIMK1 PLIN1 EGLN1 CSPP1 CTSG GPAT3 CD72 DLG5 REV3L PIK3CB WDR64 FRAS1 SYNDIG1 RECQL4 ADRA2B TSHR ACAP3 HSCB MSH5 GGPS1 EFCC1 SUMO3 PRDM10
MDGA2 NPVF VPS13C WDR54 KIF21B TMEM273 MTMR3 NRCAM AQP1 ITPR3 ELL2 SRSF7 ERICH6 SLCO5A1 RNF41 SPAG6 METAP1 TRIM8 GDPD5 SMAD4 TOMM34 ENDOU TMEM114 TPGS2 MGA
RBM15 GALNT4 PEX7 SLC12A6 MRPL11 CDC26 TRIP6 MEPE NPB LMNB1 C6orf15 SNAPC2 DPP8 ZCCHC3 TNFAIP8 MGAT4B SIRAL2 COL27A1 FARP1 SLC40A1 ACKR1 ZNF800 MIER3 PDIA2 DNMT3A
ZIC3 LAPTM4B SLC30A7 RALGAPB CDKN2A RIPK2 AMT MAP3K5 SYDE2 TCTN2 CCR6 ABCC8 CACTIN SPATA22 CKLF PLEKHG4 BCORL1 THADA NUP153 KISS1R CLEC4A ODAD3 ADAMTS3 ANKRD44 TMEM44
SPOUT1 KRT6B ADAMTS15 POLQ ZNF771 DSG2 AANAT CATSPERZ ZFP2 CABLES1 OIT3 ERC1 CRHR2 DUSP9 TEX22 MMP21 TRAPPC3L STXBP5L SYCP3 GPATCH2 THRB PEMT LMX1A SMYD1 HOXB3
ANXA7 LIMD1 CAMKK2 AMBP SLF1 SF3B1 UBE2L6 GNAI3 ERBIN ANKRD35 VRTN SNX31 KCNK7 DTX2 GLOD5 RTL5 JAKMIP2 RHOF EHMT1 PPP1R15B POLH AR MPHOSPH10 SH3GL1 SRARP
TAPT1 LRP8 DBH PUS3 TBK1 FOXK1 GALC WNT10A SPIB KCP KCNB2 P3H2 TBPL2 SCRN3 ASPM CLDN23 PHF3 PDP1 DUS4L CEP20 TRARG1 FGF7 LYPD4 NRG3 FOXN2
QSOX2 PPIL1 ZNF787 LY96 MIDN MPP7 RHOT1 RELN ATR LRP2 GTPBP1 ZNF516 GPATCH2L MED10 MYBPC1 IMP4 EIF2AK1 TXNDC15 NDST3 PEX11B CTDP1 SRA1 CDH15 GOLGA4 C3orf18
ROCK1 MYRFL SLC25A14 TMC4 OLFM4 ZNF641 TEX44 APH1A ANKS6 MTDH HPS4 TMEM220 PPARGC1B TLN2 APOA5 CYB5R2 BMP3 TBX15 FRMPD4 PHC3 GEMIN5 TUBGCP2 TFEB PTPRH SLC75A1
RUNX3 HOXA2 RIPPLY2 PIERCE1 RFC5 C9orf40 GGN SLC35D1 CORIN LIG4 DEFB116 ZNF394 SLC12A1 H1-3 MAP3K2 AGA AASS SETD2 CTNNA2 CATSPER1 SALL3 FIBCD1 ALK SPATA25 RPS6KA2
TATDN3 MARCHF7 UBTF OGFRL1 EML1 CA11 CRIM1 MFSD11 OXNAD1 TAF11 PPP1R2 UFL1 DHX29 IL18RAP NAA30 ADAM17 REG3A CAMK1G DNAL1 C1orf115 RAPGEF2 MAGEB5 GRB14 SPTB MRPS24
ABTB1 MSGN1 CHIT1 ZC3H11A ZC3H7B SUN3 TYSND1 AARD FRRS1L CCDC90B NUP107 DIP2C STARD3 GPR3 CASP16P ST8SIA4 SIAH2 UPF3B PLPBP PPP1R35 RHBDL3 ANGPTL4 WSCD2 ZDHHC23 TCAIM
TRHDE WDR82 ZDHHC21 GPR176 FAM229B TESK1 GAS2L3 MCM7 PDE8A CENPP RAB20 DRC9 ZHX3 TAF1B SNW1 GPBP1L1 STIM2 PAK1IP1 LIPT2 STK10
